familial partial lipodystrophy type 5
Danio rerio, Alliance of Genome Resources disease annotations

A familial partial lipodystrophy characterized by autosomal recessive inheritance that has material basis in mutation in the CIDEC gene on chromosome 3p25.

Identifier: DOID:0070203
Synonyms: CIDEC-RELATED CONDITION; CIDEC-RELATED FAMILIAL PARTIAL LIPODYSTROPHY; CIDEC-related FPLD; familial partial lipodystrophy associated with CIDEC mutations; FPLD5; LIPODYSTROPHY, FAMILIAL PARTIAL, TYPE 5
Parent terms: is a familial partial lipodystrophy; is a autosomal recessive disease
Evidence codes: IEA electronic annotation

Associated genes (1):
- cidec (cell death inducing DFFA like effector c): implicated via orthology, IEA based on CIDEC (Hsa)
